Organism: Homo sapiens
Source: Orphanet rare diseases and associated genes

Associated genes (1):
- MYH7 (myosin heavy chain 7): disease-causing germline mutation(s), PMID:21288719

Disease: Autosomal dominant myosin storage myopathy
Identifier: ORPHA:636965
Parent terms: is a Myosin storage myopathy
